Gene list: GOBP_T_CELL_DIFFERENTIATION_IN_THYMUS
Species: Mus musculus
Database: MSigDB 2026.2.Mm, GO biological process
Description: T cell differentiation in thymus
Exact source: GO:0033077

Members (95):
Ada, Adam17, Adam8, Adrm1, Aire, Apc, Atg5, B2m, Bcl11b, Bcl2, Bmi1, Bmp4, Card11, Ccr6, Ccr7, Cd1d1, Cd28, Cd3d, Cd3e, Cd3g, Cd74, Cdk6, Cdkn2a, Clptm1, Ctnnb1,
Dnaja3, Dock2, Egr3, Erbb2, Fadd, Fas, Foxj1, Foxn1, Foxp3, Fzd5, Fzd7, Fzd8, Gata3, Gba1, Gli3, H2-DMa, Ihh, Il1a, Il1b, Il2rg, Il7r, Itpkb, Jag2, Jmjd6, Lig4,
Mafb, Mink1, Mpzl2, Mr1, Ncaph2, Nfatc3, Nfkbid, Nkap, Prkdc, Psmb11, Ptpn2, Ptprc, Rabl3, Rag1, Rag2, Rasgrp1, Ripk3, Rorc, Rps6, Shh, Skint1, Sos1, Sos2, Spn, Srf,
Stat5a, Stat5b, Stk11, Tcf3, Tespa1, Tmem131l, Tox, Trp53, Vnn1, Wnt1, Wnt4, Xrcc4, Zap70, Zbtb1, Zc3h8, Zeb1, Zfp36l1, Zfp36l2, Zfp608, Zfp609
